Set: ESR1_CHEA
Species: Homo sapiens
Database: Enrichr library ENCODE and ChEA Consensus TFs from ChIP-X
Set type: target genes near binding peaks of a transcription factor in ChIP experiments

Genes (154):
ACTB, XBP1, SLC16A6, MYOF, DAP, SLC16A10, PCTP, RAPGEFL1, FKBP4, RERG, HES1, DSCAM, GALM, AFAP1L2, LRRC49, KDM2A, RNF144B, SLC24A3, WHRN, LONP2, CYP27A1, FXR1, MPDZ, VTCN1, LRP1,
GRIK4, C3, EDN1, RYR3, BMP2K, RET, CXCL12, GNPNAT1, DEPTOR, CYP1B1, GPHN, TNS3, PLA2G6, CAPN8, STAT3, SIRT3, CAP2, SCARB1, XDH, SMOC1, FHL2, EBAG9, MED4, C1QTNF6, ETFB,
TPRG1, HOXC13, SLC9A8, BMF, PON1, TACC1, BCL2, LMCD1, ASGR2, NFIL3, CLDN23, CGN, RASEF, E2F3, GDF15, PGR, MAPT, FABP9, SPRY4, RALGPS2, SLC22A23, KIFC3, GAB2, GFRA1, TFF1,
TEC, ID2, TARS1, LNX2, LIMS1, SLC25A19, KAT6B, BCL6, TOM1L2, SLC39A8, PAWR, SVIL, MYOG, SH3BP4, CXCL9, FOS, ACSL5, PDK4, IL17RA, MAN1A1, NFIC, PLEKHH2, GNA14, DHCR24, SERPINA1,
LYN, ESR1, PCCA, MAGI1, GSE1, SEMA3C, ZFP36L1, BANP, PSEN2, ITPR1, GPRC5C, NUDT7, NT5C2, CNTNAP1, PTP4A2, CBFA2T3, RABEP1, MED13L, CASP7, ST3GAL1, CTSD, TGFA, SH3PXD2A, SH3BP5, CA12,
NCOR2, GREB1, SLC29A1, PITX2, ID3, TOP1, WWP2, PTBP1, TRERF1, CAPN5, STARD13, DCDC2, GOT1, NRIP1, LITAF, RCAN2, ADH1A, THSD4, UBB, RAB31, BMP7, GRK3, FREM2, IGSF3, MLPH,
SLCO2A1, DHRS7, EFNA1, PHACTR1
